Organism: Caenorhabditis elegans
Source: Gene Ontology annotations
Aspect: biological process
Evidence codes: IBA biological aspect of ancestor

Genes annotated directly (2):
- cdf-2 (Cation efflux protein cytoplasmic domain-containing protein): involved in, IBA
- ttm-1: involved in, IBA

Further genes annotated to more specific terms (5):
pcs-1 cdf-1 natc-1 sur-7 sbp-1

GO term: response to zinc ion
Any process that results in a change in state or activity of a cell or an organism (in terms of movement, secretion, enzyme production, gene expression, etc.) as a result of a zinc ion stimulus.
Identifier: GO:0010043
Synonyms: response to zinc
Parent terms: is a response to metal ion
Child terms with annotated genes: cellular response to zinc ion (4); stress response to zinc ion (3)
